Gene set: HP_BRADYKINESIA
Species: Homo sapiens
Database: MSigDB 2026.2.Hs, Human Phenotype Ontology
Description: Bradykinesia. Bradykinesia literally means slow movement, and is used clinically to denote a slowness in the execution of movement (in contrast to hypokinesia, which is used to refer to slowness in the initiation of movement). [https://orcid.org/0000-0002-0736-9199]
Exact source: HP:0002067

Members (132):
RRP12, ATXN2, AHDC1, ACTA1, SNCA, SYNJ1, IMPDH2, PINK1, PARK7, TOP3A, NR4A2, PRKAR1B, PDE8B, SLC30A10, ATP1A3, ATXN8OS, SLC25A4, SLC39A14, LRRC7, VPS13C, SPR, JAM2, UBAP1, RRM1, MYPN,
TSPOAP1, HCN1, PET117, FTL, SCN9A, TTC19, SLC6A3, TBP, CSF1R, SLC9A6, PTRHD1, RRM2B, EARS2, GABRA1, RAB39B, PIDD1, CLTC, EIF2AK2, KCNC3, PRKN, DNAJC12, PRDX3, STX1B, ATCAY, PPP2R2B,
VPS35, TPM3, GBA1, KBTBD13, UQCRC1, NAA60, MAPT, MT-TT, DHDDS, KLHL41, POLG, PTS, GIGYF2, XPR1, TH, MECP2, RAB3A, ATL1, TAF1, ADH1C, ATP13A2, COQ2, HTT, SCN1B, JPH3,
FGF13, MYORG, TWNK, ADGRV1, COASY, ATP6AP2, ATXN10, SLC32A1, HTRA2, PRNP, WDR45, DNAJC13, UCHL1, SLC2A3, KCNN2, GCH1, PDGFB, PDGFRB, CHCHD2, DCTN1, LRRK2, WARS2, FMR1, RAB32, EIF4G1,
PANK2, PRRT2, SCN1A, CMPK2, PCDH19, PLA2G6, PTPA, TENM4, TK2, SNCAIP, NEB, PRKRA, POLG2, TPM2, EIF2AK1, DNAJC6, SLC20A2, EPG5, ATXN3, TACO1, PODXL, NIT1, ATXN8, ATXN1, CPA6,
GABRG2, ATP5MK, FBXO7, SCN2A, FARS2, GABRD, VPS13A
